Childhood Large Cell Lymphoma
Homo sapiens, DisGeNET, all sources

UMLS: C0281710
Class: Neoplastic Process

Score 0.1 to 0.3 (1):
TNFRSF8

Score below 0.1, mostly text-mined (29):
ALK, BCL2, PDLIM7, BCL6, NCAM1, PTPRC, CD9, CDKN2A, CLTA, ADAM3A, GUCY2D, IL4, IL10, IRF4, TP53, RFXANK, SIRPB1, TMED2, TPPP, CHP1, IGHV3-52, SCAPER, RTEL1, ATAD1, NRSN1,
LOC102723407, LOC102724971, H3P19, H3P10
